Organism: Homo sapiens
Source: Enrichr library PFOCR Pathways 2023
Set type: genes read from a pathway figure of a published paper
Resource: https://pfocr.wikipathways.org/

Genes (10):
- GLI1 (GLI family zinc finger 1)
- RHEB (Ras homolog, mTORC1 binding)
- PLP2 (proteolipid protein 2)
- DEPTOR (DEP domain containing MTOR interacting protein)
- GSK3B (glycogen synthase kinase 3 beta)
- GLI3 (GLI family zinc finger 3)
- MTOR (mechanistic target of rapamycin kinase)
- GLI2 (GLI family zinc finger 2)
- TSC2 (TSC complex subunit 2)
- PTEN (phosphatase and tensin homolog)

Gene set: PMC7603200 F4
Study: PMC7603200
